Organism: Homo sapiens
Source: Enrichr library Reactome 2022
Set type: genes taking part in a curated pathway
Resource: https://reactome.org/download-data

Genes (24):
ARHGAP35, ARHGEF11, ARHGEF12, ERBB2, LIMK1, LIMK2, MYH10, MYH11, MYH14, MYH9, MYL12B, MYL6, MYL9, PLXNB1, RHOA, RHOB, RHOC, RNASE1, RND1, RNMT, ROCK1, ROCK2, RRAS, SEMA4D

Gene set: Sema4D In Semaphorin Signaling R-HSA-400685
